Gene set: RL952
Species: Homo sapiens
Database: Harmonizome dataset CCLE Cell Line Gene CNV Profiles
Set type: cell line
Association: gene-cell line associations by copy number variation of gene across cell lines
Measurement: copy number variation by microarray

High copy number (165):
HECW1 TFG ADGRG7 FBRS LINC00965 PRR14 MYOM2 TENM1 PKP4 FAM66B CDH15 SLC22A31 ZNF778 NEFH DUSP11 TPRKB STAMBP ACTG2 C2orf78 DGUOK TET3 MTHFD2 MOB1A BOLA3 BOLA3-DT
RBL2 TLX2 PCGF1 LBX2-AS1 LBX2 HK2 MRPL53 WBP1 CCDC142 MOGS DQX1 TTC31 SEMA4F C2orf81 WDR54 INO80B-WBP1 INO80B RTKN POLE4 TACR1 DOK1 M1AP LOXL3 HTRA2 AUP1
EGR4 VPS13C RAB11FIP5 GTF2H2 LOC647859 MIR5000 SLC4A5 DCTN1 DCTN1-AS1 CCT7 FBXO41 PRADC1 SMYD5 NOTO EMX1 SPR ALMS1 NAT8 SFXN5 TTC12 NCAM1-AS1 NCAM1 NAT8B EXOC6B MEGF10
SPINK9 ADRA1A SYNPO RBM22 DCTN4 FZD3 DPYSL2 BNIP3L PNMA2 KCTD9 PPP2R2A DOCK5 ESCO2 ZNF300 PBK SLC36A3 SPINK6 SPINK14 SPINK7 MIR4288 FBXO16 CDCA2 NDST1 INTS9 EXTL3
CD74 GNRH1 MIR4287 ALMS1P1 EBF2 SCARA5 PNOC SPINK13 GUSBP9 GPX3 NUGGC ZNF300P1 CHRNA2 CCDC69 GM2A ELP3 ZNF395 ANXA6 TCOF1 RPS14 HMBOX1 MYOZ3 FBXO38 SCARA3 ENTPD4
R3HCC1 TNFRSF10A-DT TNIP1 SPINK5 CDX1 ARSI SLC6A7 CCDC25 SLC38A7 CAMK2A DUSP4 SARAF MIR3148 NKX3-1 POTED ADAM3A PLXNC1 C8orf58 SORBS3 PDLIM2 BIN3-IT1 EGR3 GRPEL2 IL17B PCYOX1L
HTR4 BIN3 CCAR2 STMN4 TRIM35 MIR3622A MIR3622B ADRB2 PTK2B TNFRSF10A DCTN6 TNFRSF10B LOC100507156 LOXL2 CHMP7

Low copy number (389):
HERC1, NIPAL2, GPX4, AK4, ARHGAP23, SIM1, TPTE2P3, PPM1K, POU6F2, POU3F2, ST18, CCNC, PRDM13, COQ3, PNISR, SYPL1, CERT1, FBXL4, TSTD3P, MCHR2-AS1, MCHR2, NDUFAF4, CDH17, FLNB, MIR2113,
WDR45B, USP45, MMS22L, SEMA6D, MIR4643, ORM2, MANEA, GJA10, PNRC1, SRSF12, PM20D2, GABRR1, CASP8AP2, LYRM2, MDN1, RRAGD, NT5E, SNORD50A, SNORD50B, SNHG5, SYNCRIP, FAXC, SMPDL3A, FABP7, CLVS2,
RNF217-AS1, C6orf58, RSPO3, KIAA0408, RNF146, MTCL3, HEY2, HDDC2, LOC643623, FHL5, UFL1, HINT3, TRMT11, MIR4464, UBE2J1, RNGTT, ATG5, CENPW, SNX14, GJA1, POPDC3, LIN28B-AS1, EIF5AL1, SERINC1, RNF217,
ECHDC1, MIR4465, HTR1E, GPR63, EPHA7, STX7, MAP3K7, TOP2B, MIR4442, GALC, MTRES1, ASCC3, TAAR5, TAAR3P, SNORD101, SLC18B1, SNORD100, RPS12, SNORA33, LINC00326, TAAR8, TAAR6, NMBR, TCF21, LINC01312,
MIR3662, ANKRD6, VNN3P, VNN2, BCLAF1, MTFR2, RARS2, SLC35A1, AKIRIN2, SPACA1, LINC01590, PEX3, ADAT2, CGA, GJB7, FUCA2, HYMAI, SF3B5, MIR3668, LOC100132735, NHSL1-AS1, PRDM1, CCDC28A, CITED2, LOC100272216,
GTF2H2C, GTF2H2C_2, POPDC1-AS1, WHAMMP3, GOLGA8IP, LIN28B, NKAIN3, HACE1, CNR1, HSF2, LOC645434, LOC285740, FUT9, ORC3, LTV1, TMEM244, ARHGAP18, VTA1, CDCA7L, QRSL1, CRYBG1, GUSBP3, TAAR1, TAAR2, TAAR9,
TSG1, LINC01010, ALDH8A1, VNN1, SLC2A12, HMGA1P7, SMIM8, SLC35D3, IL22RA2, OLIG3, LOC100130476, LOC100507462, MYH10, ABRACL, REPS1, PBOV1, LINC01277, TUBGCP5, NIPA1, ZC2HC1B, SMLR1, ADGRG6, RTN4IP1, BEND3, MYB,
CFAP206, NHEG1, STX11, PERP, TNFAIP3, ZNF292, HEBP2, MIR3145, ECT2L, AHI1-DT, HECA, GOLGA6L1, LINC01013, TPD52L1, SBNO2, LOC100287632, MYCT1, MTRF1L, FBXO5, VIP, THEMIS, RAB32, BRD7P3, PLN, KATNBL1P6,
VGLL2, NUS1, RFX6, LOC285762, CCN6, FAM229B, TUBE1, RFPL4B, CDYL2, MAP4, CCN2, CTAGE9, OR2A4, ENPP1, AMD1, ARG1, GTF3C6, RPF2, DDO, SLC22A16, SLC60A2, TRAF3IP2, TRAF3IP2-AS1, PLAGL1, GPR6,
DCPH1, RMND1, ZBTB2, ASF1A, SEC63, TBC1D32, TBPL1, PDE7B, LOC283683, PDSS2, IL20RA, AKAP12, LOC153910, AHI1, ARFGEF3, EPM2A, ULBP3, ULBP2, RAET1E, ULBP1, RAET1G, RAET1K, LRP11, PHACTR2, RSPH4A,
KPNA5, GPRC6A, ZUP1, FAM162B, COL10A1, TSPYL4, NT5DC1, BMS1P20, LAMA4, CALHM6, CALHM5, MED23, ENPP3, HS3ST5, GSTM2P1, SLC16A10, REV3L, CDK19, CDC40, SAMD3, ZBTB24, MICAL1, SMPD2, PPIL6, CD164,
IYD, MCM9, NR2E1, OSTM1, C6orf163, LOC100128176, NUP43, HBS1L, PEX7, CEP57L1, SESN1, PPIL4, KIR3DL1, FBXO30, NIPA2, POPDC1, RAET1L, RAET1E-AS1, MIR548B, RGS17, ADGB, RWDD1, TPI1P3, FRK, TSPYL1,
CALHM4, KLHL32, LOC100422737, AKAP7, BACH2, CCDC162P, SNX3, LINC00222, KATNA1, ZC3H12D, SUMO4, GINM1, PCMT1, NHSL1, ARMC2, HIVEP2, LOC100507557, FAM184A, GOPC, DCBLD1, STXBP5, MAN1A1, DHX15, TRAPPC3L, L3MBTL3,
MARCKS, MROCKI, HDAC2, B4GALNT4, RMND5A, RNF103-CHMP3, IFNGR1, TAB2, FYN, METTL24, EPB41L2, CCDC170, GABRR2, GRM1, FIG4, AK9, GRM8, MAP3K5, FOXO3, UST, AIG1, AFG1L, ESR1, DSE, PLEKHG1,
CYFIP1, SAMD5, PKIB, WASF1, SLC35F1, SHPRH, RHD, RAD51B, LAMA2, EYA4, LATS1, PPP1R14C, PREP, MAP7, UTRN, ROS1, RARB, CEP85L, SOBP, LINC02880, TMEM200A, NELL1, LRMDA, SCML4, ARL17A,
NSFP1, SERHL, NRXN1, ZNF385B, RRP7A, IRS2, TXLNB, MYO16-AS1, DAZ2, GRID2, PTPRK, TRDN, CSMD3, SGK1
